DBNDD2
Homo sapiens, miEAA, NPInter mature

microRNAs (52):
- hsa-miR-3173-3p
- hsa-miR-126-3p
- hsa-miR-519b-3p
- hsa-miR-656-3p
- hsa-miR-624-3p
- hsa-miR-519c-3p
- hsa-miR-1260b
- hsa-miR-3155a
- hsa-miR-17-3p
- hsa-miR-523-3p
- hsa-miR-488-3p
- hsa-miR-4268
- hsa-miR-135a-5p
- hsa-miR-585-3p
- hsa-miR-650
- hsa-miR-3144-3p
- hsa-miR-629-3p
- hsa-miR-1279
- hsa-miR-760
- hsa-miR-24-1-5p
- hsa-miR-330-3p
- hsa-miR-135b-3p
- hsa-miR-518d-3p
- hsa-miR-1260a
- hsa-miR-767-3p
- hsa-miR-1224-3p
- hsa-miR-1265
- hsa-miR-877-3p
- hsa-miR-1911-3p
- hsa-miR-518e-3p
- hsa-miR-107
- hsa-miR-24-2-5p
- hsa-miR-324-3p
- hsa-miR-944
- hsa-miR-484
- hsa-miR-3197
- hsa-miR-519a-3p
- hsa-miR-548m
- hsa-miR-26b-3p
- hsa-miR-520c-3p
- hsa-miR-1827
- hsa-miR-1913
- hsa-miR-522-3p
- hsa-miR-548q
- hsa-miR-29b-2-5p
- hsa-miR-526a-5p
- hsa-miR-103a-2-5p
- hsa-miR-448
- hsa-miR-1244
- hsa-miR-518f-3p
- hsa-miR-2276-3p
- hsa-miR-890
